protein localization to extracellular region
Rattus norvegicus, Gene Ontology annotations

Any process in which a protein is transported from one specific location in the extracellular region to another, or maintained in a specific extracellular location.

Identifier: GO:0071692
Synonyms: protein localisation in extracellular region; protein localization in extracellular region
Parent terms: is a macromolecule localization
Child terms with annotated genes: protein secretion (128); protein transport within extracellular region (1)
Aspect: biological process
Evidence codes: ISO sequence orthology

Genes annotated directly (2):
- Cwh43 (cell wall biogenesis 43 C-terminal homolog): acts upstream of or within, ISO
- Umod (uromodulin): acts upstream of or within, ISO

Further genes annotated to more specific terms (129):
Pcsk5, Hnf1a, Svbp, Sucnr1, Rab11fip5, B3glct, Prf1, Rab11fip2, Rapgef4, Adcyap1, Rab11b, Rab27a, Neurod1, Golph3, Fam3b, Vip, Abca1, Il1rn, Cd2ap, Sco1, Comp, Vps13a, Psap, Tmed2, Erp29,
Sncg, Caps2, Nagpa, Hnf1b, Sel1l, Ffar1, Ptprn, AABR07028902.1, Comt, Afm, Steap3, Crlf1, Selenot, Gnptab, Akap5, Agtr1a, Cltrn, Cbln4, Lmf1, Ptprn2, Mttp, Pikfyve, Cacna1c, Stxbp3, Mon1a,
Acvr2b, C1qtnf5, Hps6, Snap25, Fgg, Htt, Clstn3, Snapin, Cga, Slc4a8, Cplx1, Wls, Ube2q1, Vgf, Slc18a2, Park7, Raf1, Gusb, Kcnj8, Cpe, Syt4, Snx19, Lep, Rab3a, Cbln1,
Hmga1, Myo5a, Smad2, Lyst, Fkbp1b, Gsdmd, Rbm4, Ednrb, Ildr2, Gpr119, Becn1, Plek, Prkaca, Dgat1, Cavin1, Uggt1, Gpld1, Porcn, Rcn3, Arfgap3, Slc30a8, Syt13, Olfm2, Nfkbiz, Fam3a,
Negr1, Mc4r, Glp1r, Pafah1b1, Mia2, Snord33, Rims2, Syt7, Stx1a, Ccdc186, Cplx3, Tmem258, Cckar, Bloc1s3, Jagn1, Fshb, Hps1, Snord34, Snord35a, Bloc1s6, Filip1l, Pdx1, Pclo, Tacr2, Cyb5r4,
Mafa, M6pr, Fshr, Anxa1
